deoxyribonucleoside monophosphate biosynthetic process
Drosophila melanogaster, Gene Ontology annotations

The chemical reactions and pathways resulting in the formation of a deoxyribonucleoside monophosphate, a compound consisting of a nucleobase linked to a deoxyribose sugar esterified with phosphate on the sugar.

Identifier: GO:0009157
Synonyms: deoxyribonucleoside monophosphate anabolism; deoxyribonucleoside monophosphate biosynthesis; deoxyribonucleoside monophosphate formation; deoxyribonucleoside monophosphate synthesis
Parent terms: is a nucleoside monophosphate biosynthetic process
Child terms with annotated genes: purine deoxyribonucleoside monophosphate biosynthetic process (1); pyrimidine deoxyribonucleoside monophosphate biosynthetic process (3)
Aspect: biological process
Evidence codes: IEA electronic annotation

Genes annotated directly (1):
- dnk (deoxyribonucleoside kinase): involved in, IEA

Further genes annotated to more specific terms (3):
CG6951 dUTPase Ts
